left ventricle endocardial lining
Mus musculus, Alliance of Genome Resources curated wild-type expression

Identifier: EMAPA:17338
Parent terms: is a ventricle endocardial lining; part of heart left ventricle
Aspect: anatomical structure

Genes expressed here (24):
- C3 (complement component 3): (TS20, immunohistochemistry) PMID:40593704; (TS28, immunohistochemistry) PMID:40593704; 2 more
- Dll4 (delta like canonical Notch ligand 4): (TS19, immunohistochemistry) PMID:23314057
- Ednrb (endothelin receptor type B): (TS19, RNA in situ) PMID:25050930; (TS22, RNA in situ) PMID:25050930
- Eng (endoglin): (TS21, immunohistochemistry) PMID:33373688; (TS23, immunohistochemistry) PMID:33373688; 1 more
- Ephb4 (Eph receptor B4): (TS26, immunohistochemistry) PMID:20619341
- Gata6 (GATA binding protein 6): (TS21, RNA in situ) PMID:8660897
- Gja4 (gap junction protein, alpha 4): (TS22, immunohistochemistry) PMID:9285645
- H19 (H19, imprinted maternally expressed transcript): (TS22, RNA in situ) PMID:31678627; (TS20, RNA in situ) PMID:31678627
- Irx5 (Iroquois homeobox 5): (TS19, RNA in situ) PMID:10926765
- Itga6 (integrin alpha 6): (TS26, immunohistochemistry) PMID:9019241
- Kdr (kinase insert domain protein receptor): (TS19, RNA in situ) PMID:25050930; (TS22, RNA in situ) PMID:25050930; 1 more
- Mib1 (MIB E3 ubiquitin protein ligase 1): (TS19, RNA in situ) PMID:23314057
- Msln (mesothelin): (TS26, immunohistochemistry) PMID:40593704; (TS20, immunohistochemistry) PMID:40593704; 2 more
- Notch1 (notch 1): (TS19, immunohistochemistry) PMID:17685488; (TS19, immunohistochemistry) PMID:23314057
- Notch2 (notch 2): (TS19, RNA in situ) PMID:23314057
- Npr3 (natriuretic peptide receptor 3): (TS20, RNA in situ) PMID:27056912; (TS20, knock-in reporter) PMID:27056912; 2 more
- Nrg1 (neuregulin 1): (TS26, RNA in situ) PMID:9342050; (TS23, RNA in situ) PMID:9342050
- Nrp1 (neuropilin 1): (TS20, immunohistochemistry) PMID:8575331
- Pecam1 (platelet/endothelial cell adhesion molecule 1): (TS19, immunohistochemistry) PMID:33373688; (TS21, immunohistochemistry) PMID:33373688; 2 more
- Plekhg5 (pleckstrin homology and RhoGEF domain containing G5): (TS20, immunohistochemistry) PMID:18757825
- Spire2 (spire type actin nucleation factor 2): (TS23, RNA in situ) PMID:21267068
- Srsf10 (serine and arginine-rich splicing factor 10): (TS23, RNA in situ) PMID:21267068
- Tll1 (tolloid-like): (TS21, RNA in situ) PMID:10331975
- Wt1 (WT1 transcription factor): (TS22, immunohistochemistry) PMID:40593704; (TS28, immunohistochemistry) PMID:40593704; 2 more
